# CAMK2D

Organism: Homo sapiens
Source: miEAA, miRTarBase mature

microRNAs (5):
- hsa-let-7a-5p
- hsa-miR-185-5p
- hsa-miR-30c-5p
- hsa-miR-484
- hsa-miR-7-5p
